Curated Gene Ontology annotations of one organism
Evidence codes: TAS traceable author statement

chloroplast (cellular component, GO:0009507)
- P83525 (Ferredoxin): located in, TAS PMID:12392097

electron transfer activity (molecular function, GO:0009055)
- P83525: enables, TAS PMID:12392097

ferrous iron binding (molecular function, GO:0008198)
- P83525: enables, TAS PMID:12392097

ferredoxin metabolic process (biological process, GO:0006124)
- P83525: involved in, TAS PMID:12392097

Organism: Scopolia japonica
